GO term: aspartyl-tRNA aminoacylation
Species: Dictyostelium discoideum
Database: Gene Ontology annotations
Description: The process of coupling aspartate to aspartyl-tRNA, catalyzed by aspartyl-tRNA synthetase. The aspartyl-tRNA synthetase is a class-II synthetase. The activated amino acid is transferred to the 3'-OH group of an aspartic acid accetping tRNA.
Identifier: GO:0006422
Parent terms: is a tRNA aminoacylation for protein translation
Aspect: biological process
Evidence codes: IBA biological aspect of ancestor; IEA electronic annotation; ISS sequence or structural similarity

Genes annotated directly (3):
- maspS (aspartate-tRNA ligase): acts upstream of or within, ISS | involved in, IBA
- aspS1 (aspartate-tRNA ligase): involved in, IEA; IBA
- aspS2 (aspartate-tRNA ligase): involved in, IEA; IBA
